Organism: Mus musculus
Source: Alliance of Genome Resources disease annotations
Evidence codes: IEA electronic annotation

Associated genes (3):
- Vegfa (vascular endothelial growth factor A): marker via orthology, IEA based on VEGFA (Hsa)
- Il6 (interleukin 6): marker via orthology, IEA based on IL6 (Hsa)
- Edn1 (endothelin 1): marker via orthology, IEA based on EDN1 (Hsa)

Disease: neovascular glaucoma
A glaucoma characterized by narrowing of the anterior chamber angle secondary to neovascularization along the iris and iridocorneal angle such that the aqueous fluid outflow is blocked and intraocular pressure becomes inappropriately elevated leading to optic nerve damage and visual field loss. Neovascular glaucoma has symptom progressive peripheral vision loss, decreased vision, and pain, redness, and headache in acute cases. Neovascular glaucoma can be related to abnormal angiogenesis with ischemic retinal diseases, inflammation, diabetes mellitus, intraocular malignancy, and autoimmune diseases.
Identifier: DOID:1687
Synonyms: neovascular glaucomas; secondary angle-closure glaucoma with rubeosis
Parent terms: is a glaucoma
